epigenetic programming in the zygotic pronuclei
Mus musculus, Gene Ontology annotations

The global programming of epigenetic modifications in the zygote following fertilization. The paternal genome undergoes active DNA demethylation before the first cell division, while the adjacent maternal genome is protected from this process.

Identifier: GO:0044725
Synonyms: chromatin reprogramming in the zygote
Parent terms: is a epigenetic programming of gene expression
Child terms with annotated genes: epigenetic programing of female pronucleus (5); epigenetic programing of male pronucleus (5)
Aspect: biological process
Evidence codes: IDA direct assay; IEA electronic annotation; IMP mutant phenotype; ISO sequence orthology

Genes annotated directly (10):
- a (nonagouti): acts upstream of or within, IMP PMID:12601169
- Axin1 (axin 1): acts upstream of or within, IMP PMID:12601169
- Dcaf13 (DDB1 and CUL4 associated factor 13): acts upstream of or within, ISO | involved in, IEA; ISO
- Ddb1 (damage specific DNA binding protein 1): acts upstream of or within, ISO | involved in, IEA; ISO
- Mettl23 (methyltransferase like 23): involved in, IMP PMID:28930672
- Padi6 (peptidyl arginine deiminase, type VI): acts upstream of, IDA PMID:37922900; IMP PMID:38453481
- Suv39h1 (suppressor of variegation 3-9 1): involved in, IEA; ISO
- Suv39h2 (suppressor of variegation 3-9 2): involved in, ISO
- Tle6 (transducin-like enhancer of split 6): acts upstream of, IDA PMID:37922900
- Zfp57 (zinc finger protein 57): acts upstream of or within, IMP PMID:33500348

Further genes annotated to more specific terms (8):
- Dnmt3l (DNA methyltransferase 3-like)
- Dppa3 (developmental pluripotency-associated 3)
- Kdm1b (lysine (K)-specific demethylase 1B)
- Morc1 (microrchidia 1)
- Stpg4 (sperm tail PG rich repeat containing 4)
- Tet1 (tet methylcytosine dioxygenase 1)
- Tet3 (tet methylcytosine dioxygenase 3)
- Zfp445 (zinc finger protein 445)
